Organism: Homo sapiens
Source: miEAA, miRPathDB GO Molecular function mature

microRNAs (5):
hsa-miR-205-5p, hsa-miR-34a-5p, hsa-miR-1276, hsa-miR-4687-3p, hsa-miR-214-3p

microRNA set: ion channel binding
